Organism: Homo sapiens
Source: ChEA3 tissue library, other lower GI
Content: genes co-expressed with the factor in samples of this tissue

Co-expressed genes (300):
FRMPD3, OR1AB1P, EPO, RP11-386I23.1, SDR42E2, PSMD4P1, AC004985.12, AC024592.12, RPSAP45, AMPH, CTD-2086L14.1, GRK1, HTR3C, MCAT, NBPF13P, RP11-347H15.5, RBMX2P2, CYCSP45, AC002984.2, EEF1DP1, PUDPP2, RPRML, KRT18P2, RPS3AP30, RP3-486I3.4,
RP1-191J18.65, CTAG1B, RCC2P3, BTBD10P1, ALG1L5P, KRT82, SLC19A4P, ABCB10P3, FEN1P1, NLRP4, RP11-1H8.4, PCMTD1P1, RP11-104H15.12, CTAG1A, RP11-536P16.5, VN2R19P, KRTAP5-10, RP11-452D2.2, SAA3P, ASB11, YBX1P7, AC116050.1, PRKAG3, C19orf81, AC108479.2,
B3GALT1, RP11-552E4.3, CTD-2550O8.5, MAJIN, PMS2P2, SPTLC1P5, AANAT, MTND2P16, GOLGA6D, TSACC, RP11-599B13.9, RPL12P16, AF013593.1, DRC10, RP11-193H5.2, XXBAC-BPG32J3.22, MARK2P9, RP11-819M15.2, FUT8, AC004938.5, AMER3, RP11-159H3.1, SPMIP2, RP11-113C12.4, RP11-421N8.1,
IGDCC3, LINC00933, PCNPP1, TTC9B, OR6K1P, MAD1L1, RP11-700P18.2, GABRR1, RPS3AP44, SCGB3A1, MRPS18AP1, GPRC5D, BRF1, RP11-67P15.1, GADD45G, PBOV1, DACT2, SLC38A12, RP11-106M7.4, SPDYE7P, ARL2-SNX15, C8orf44, AMD1P4, CTSLP2, MTHFD2P1,
RP11-345J4.3, RP11-832N8.1, TYSND1, AARD, BMS1P9, GNB5, RP11-15G8.1, LILRA4, ICAM2, GSDMA, RP11-616K22.1, NUTM1, CTD-2021A8.2, CR1L, RP5-877J2.1, TGM3, RP11-173G21.1, RPL7P17, CTD-2384B9.1, TEX14BP, CAPN10, PRRT4, ARIH2OS, RP5-994D16.11, RP11-177A2.5,
CIROZ, RP11-709A23.2, HSP90AB4P, NR1I3, CTC-281F24.3, GGTLC2, HNRNPCP9, RP11-114H24.4, MKRN9P, RP11-393N4.2, GPS2P1, FAM187B, RPL34P18, AC009091.1, AC009487.6, TEX14, E2F6P3, RP11-529H22.1, POU4F2, FBXL8, NEUROD2, RP11-62H7.2, BCDIN3D, RP3-412A9.12, DOCK11P1,
NUS1P3, EMC3-AS1, ADORA2A, FCN3, DLX3, EIF3LP1, MYCBPAP, RPL5P31, FANCD2OS, CDKAL1, RP11-215P8.1, CH17-124M20.1, KDM2B, CLIC3, PSME2P2, VENTX, MTCYBP16, CCDC188, RP11-290L7.3, AMHR2, RP3-449O17.1, DDX12P, EEF1A1P22, CCNP, RP11-395C3.1,
CCDC74A, RPL7AP60, PRMT9, RPS18P6, ING1, CFAP61, CFAP161, RARRES2P1, CYB5D2, RP11-1099M24.7, AC009238.6, AQP5, RP11-34P1.2, WDR87, UPF3AP1, AP000687.1, CCL22, ONECUT3, RP11-301M17.1, RP11-374M1.10, RP11-12J10.3, MIP, RPL31P11, C20orf96, POU2F3,
ALG1L13P, CHAF1B, OSGEP, WASH6P, AIRIM, RPS27P25, MYH4, GOLGA6A, PPAN, LPO, IQCN, FXNP2, NMI, LINC00265-2P, TCF23, ZFR2, GAS2L2, NAT16, MAPK9, FCAR, ABCC10, AC073610.5, ACER1, MROH8, PLA2G4D,
RP11-122G18.7, COPS7B, ANKMY1, RP11-111H13.1, CEACAM8, B3GNT6, RP11-347C12.3, RSU1P2, KRT8P3, SEMA6B, ZFP91-CNTF, AC004381.6, RPS17P2, ELOBP2, RP11-360D2.2, CDH7, RP11-630I5.1, ACAD10, ZFP64, AC127070.1, GAPDHP72, SPAG4, RP11-12M9.4, RPL7AP30, AC092933.4,
CCT6B, AC133965.1, CFL1P6, MORF4L1P5, SYNPO2L, DTX2P1, CTD-2545M3.6, GADD45B, UROS, PIGQ, DDX53, ZNF610, POLRMT, TRPV4, TNFRSF8, CCDC12, RP11-371E8.4, LRRC37A7P, GS1-124K5.9, CSF2RA, XXBAC-BPG111L9.8, ITGA2B, H2AC19, TMEM31, CTD-2666L21.3,
CPAMD8, GOLGA6L22, PGBDF, YJU2B, ASCL5, AC012454.4, MMEL1, MUC21, GPS2P2, KCTD9P3, CD82, DTNBP1, PVRIG2P, TRIM58, ATP5F1AP7, RP11-51L5.2, MAPRE3, HES6, AC068044.1, RP11-309L24.6, C6orf118, MAML3, CDC42P5, CFAP107, BMP2KL

Transcription factor: TCF15 (transcription factor 15)
